# Melanoma A-375 BTO:0002806 3hrs 50cm 400to1200 Rep3

Organism: Homo sapiens
Source: Enrichr library ProteomicsDB 2020
Set type: proteins with high abundance in a cell line or tissue by mass spectrometry
Resource: https://www.proteomicsdb.org/

Genes (168):
ZBTB2, BARD1, TUBB3, FBXO11, EIF5A, TPCN1, MYG1, USP40, NES, SOX10, LYST, CDC37, SIK2, CBFA2T2, QDPR, HAPLN1, CAPS, TBL1X, RPSA, STOML2, SEC61G, SLC4A7, S100A13, RARS1, CADM4,
LSM5, S100B, PXK, HMGA1, CASZ1, MT2A, ITGB8, BRIX1, NPM1, CETN2, SSH1, PRKCSH, MAGEA4, GNAO1, ATP5MF, CLK2, MELTF, TOMM6, NAXE, MANSC1, TNRC6C, DAP, FOXJ3, ARHGAP39, PHC2,
HSP90AB2P, CDK2AP1, ACY1, C5orf24, CTHRC1, PLOD3, ARHGEF11, UTS2, TOR1AIP2, AHDC1, SH3BGRL3, HSBP1, CA5B, UBQLN4, ADAT1, PHF21A, SERBP1, GTF2IRD1, FCER1G, RUVBL1, MOCOS, IL13RA2, TOMM7, SLC26A2, STRA6,
C1QBP, GOLT1B, TPP1, POLI, RPS15, PIGS, UBQLN1, NDEL1, PYGB, DNAJC6, GSN, STX16, RPS13, SPRY4, MT-CO2, VAT1L, RPL4, S100A1, LMNA, TRERF1, RPLP1, TAGLN3, ALDH1A3, WWTR1, SNRPE,
SH3PXD2A, FMNL3, PRAF2, PPM1G, AMOTL1, PDLIM3, TNRC18, KDM6A, MTAP, REST, LATS1, HPCAL1, LYPLA2, EPC1, ACTG1, OSBPL10, BCOR, RPS5, GEMIN7, COASY, STARD13, SOD3, SENP6, PLXNA2, IMPDH2,
CLK3, PHF12, BLTP3A, RGL2, EVI5, THEM4, COL4A2, SNX14, TUSC3, NUCKS1, UBE2N, NHSL1, VCP, TBX3, SV2A, MYBBP1A, TTC21B, SERPINA3, TMT1B, SYNM, PRR14L, CRTC1, FAM114A1, RPLP2, LARP6,
S100A6, EIF4EBP1, INPP5F, SHROOM3, PTMS, HDGF, BCAS3, SREBF2, ERO1B, CUL7, FKBP10, FAAP100, TUBB8, LOXL4, TSPAN13, LMTK2, CSPP1, KHDRBS1
